Organism: Mus musculus
Source: singleCellBase
Tissue: Blood

Markers, PMID 31130381 (1):
Acta2

Cell type: Pericytes, Blood
Papers: A Cellular Taxonomy of the Bone Marrow Stroma in Homeostasis and Leukemia
